GO term: zinc:bicarbonate symporter activity
Species: Sus scrofa
Database: Gene Ontology annotations
Description: Enables the transfer of a solute or solutes from one side of a membrane to the other according to the reaction: zinc(out) + HCO3-(out) = zinc(in) + HCO3-(in).
Identifier: GO:0140412
Synonyms: zinc:hydrogencarbonate symporter activity
Parent terms: is a zinc ion transmembrane transporter activity; is a monoatomic cation:bicarbonate symporter activity
Aspect: molecular function
Evidence codes: IEA electronic annotation

Genes annotated directly (1):
- SLC39A8 (solute carrier family 39 member 8): enables, IEA
